PMC5895844-41514 2018 23 MOESM4 ESM.xlsx-identification Of SASP factors-SIPS Vs Q Up And Novel SASP Factors And SIPS1201 Vs SIPS Down
Homo sapiens, Enrichr library Rummagene signatures

Study: PMC5895844
Set type: gene sets mined from supplementary tables of open-access papers
Resource: https://rummagene.com/

Labelled up (23):
CCL24, CD14, CHI3L1, COMP, CPXM1, CXCL14, FGF1, GAL, IFI30, LGALS1, LGALS9, LGALS9B, LGALS9C, LRG1, LY6K, MUC13, OXT, PF4, PF4V1, PRSS57, S100A9, SRGN, STC1
